Marchiafava Bignami disease
Homo sapiens, Enrichr library Rare Diseases AutoRIF ARCHS4 Predictions

Set type: genes associated with a disease
Resource: https://amp.pharm.mssm.edu/geneshot/

Genes (200):
AOAH, LILRB1, PARVG, FTL, TLR2, RASSF5, ARHGAP45, C5AR1, CYTH1, FCGR2B, PPM1M, LRRC25, LCP1, C3AR1, GLIPR2, GRN, PLEKHO2, FGR, GM2A, HLA-B, ACP5, RASSF4, NFAM1, PTAFR, TNFRSF1B,
PTPN6, LILRA6, CSF1R, THEMIS2, LAPTM5, GPSM3, FCGRT, NAGK, FPR3, STXBP2, C1QA, PIK3AP1, ANXA11, LITAF, TAP1, TFEB, RAC2, NCF1, CCR1, IRF9, MYO9B, ADGRE5, TSPO, CXCL16, DOK2,
NRROS, RHOG, HLA-E, NCF1C, ITGB2, STAB1, TGFB1, IL10RA, CYBA, CYTH4, SEMA4A, PLCB2, RPS6KA1, VASP, ARPC4, PSAP, FMNL1, FERMT3, TRPV2, HLA-DRB1, MMP9, SIPA1, MVP, GIMAP1-GIMAP5, ALOX5,
FCER1G, TOM1, CTSS, MGAT1, IFI30, SLC8B1, GRB2, ARHGAP30, TNFRSF14, SLC37A2, SLC11A1, CD14, OAZ1, CORO1A, CTSH, VSIR, SAMHD1, NCF2, LGMN, OSCAR, CCR5, PSTPIP1, CORO7, HLA-DPB1, EMILIN2,
TYROBP, SH3BP1, LILRB3, TWF2, IL17RA, SASH3, LGALS9, SIGLEC1, NPC2, CD86, HCLS1, LILRB2, PILRA, SLC43A2, ITGAM, NINJ1, C1QC, CD68, HCK, CD53, SHKBP1, TNIP1, AIF1, SIRPA, RELB,
TCIRG1, SECTM1, MYO1G, ARHGAP4, ADA2, SLC7A7, ARRB2, IL10RB, HLA-DMB, IRF5, SPI1, KCNQ1, MS4A7, LILRB4, ITGAX, APOBR, GMIP, MOB3A, TYMP, GRK2, PLEKHO1, CYBB, GNAI2, HLA-A, SLAMF8,
TBXAS1, CAPG, WAS, CD84, ADAM8, MAN2B1, PRKCD, NCKAP1L, VAV1, NCF4, RNASE1, ARHGAP27, RIN3, ARAP1, CD163, CMKLR1, PIK3R5, SQOR, NPL, EFHD2, CTSB, CTSD, FBP1, IFNGR2, TNFSF13,
HK3, GPX1, BCL3, STAT6, NR1H3, GPR84, FGD2, SLC15A3, ARPC1B, PLAUR, LSP1, CTSZ, ACP2, MPEG1, ADAP2, RAB20, SIGLEC9, SELPLG, CFP, VSIG4, ADCY7, CEBPB, UNC93B1, SIGLEC14, MYO1F
